# peptide hormone receptor binding

Organism: Danio rerio
Source: Gene Ontology annotations
Aspect: molecular function
Evidence codes: IBA biological aspect of ancestor

Binding to a receptor for a peptide hormone.

Genes annotated directly (3):
- pth4 (parathyroid hormone 4): enables, IBA
- vip (vasoactive intestinal peptide): enables, IBA
- vipb (vasoactive intestinal peptide b): enables, IBA

Further genes annotated to more specific terms (1):
- gnrh3 (gonadotropin-releasing hormone 3)

Identifier: GO:0051428
Synonyms: polypeptide hormone receptor binding
Parent terms: is a hormone receptor binding
Child terms with annotated genes: gonadotropin-releasing hormone receptor binding (1)
